Gliosis
Homo sapiens, DisGeNET, curated associations

UMLS: C0017639
Class: Pathologic Function

Associated genes (17):
- GFAP (glial fibrillary acidic protein): score 0.31; CTD; 1 papers
- BDNF (brain derived neurotrophic factor): score 0.30; CTD; 1 papers
- FGF2 (fibroblast growth factor 2): score 0.30; CTD; 1 papers
- GRM8 (glutamate metabotropic receptor 8): score 0.30; CTD; 1 papers
- ITGA1 (integrin subunit alpha 1): score 0.30; CTD; 1 papers
- ITGA2 (integrin subunit alpha 2): score 0.30; CTD; 1 papers
- ITGA4 (integrin subunit alpha 4): score 0.30; CTD; 1 papers
- ITGA5 (integrin subunit alpha 5): score 0.30; CTD; 1 papers
- ITGB1 (integrin subunit beta 1): score 0.30; CTD; 1 papers
- ITGB3 (integrin subunit beta 3): score 0.30; CTD; 1 papers
- ITGB4 (integrin subunit beta 4): score 0.30; CTD; 1 papers
- KCNK3 (potassium two pore domain channel subfamily K member 3): score 0.30; CTD; 1 papers
- LEPR (leptin receptor): score 0.30; CTD; 1 papers
- MAPK1 (mitogen-activated protein kinase 1): score 0.30; CTD; 1 papers
- MAPK3 (mitogen-activated protein kinase 3): score 0.30; CTD; 1 papers
- TNR (tenascin R): score 0.30; CTD; 1 papers
- TNFRSF21 (TNF receptor superfamily member 21): score 0.30; CTD; 1 papers
